vacuolar proton-transporting V-type ATPase complex (GO:0016471)
Danio rerio, FishEnrichr library GO Cellular Component 2018

Set type: genes annotated to a Gene Ontology cellular component

Genes (12):
atp6v0a1a atp6v0a1b atp6v0a2a atp6v0a2b atp6v0d1 atp6v1c1a atp6v1c1b atp6v1c2 si:ch73-173p19 tcirg1a tcirg1b vma22
